ML366
Homo sapiens, Probes & Drugs

Targets (4):
- NPC1 (NPC intracellular cholesterol transporter 1): biochemical pActivity 5.45
- RAB9A (RAB9A, member RAS oncogene family): biochemical pActivity 5.6
- RORC (RAR related orphan receptor C): biochemical pActivity 4.9
- SMN1 (survival of motor neuron 1, telomeric): biochemical pActivity 5.0
